GO term: plasma membrane raft organization
Species: Sus scrofa
Database: Gene Ontology annotations
Description: A process that is carried out at the cellular level which results in the assembly, arrangement of constituent parts, or disassembly of plasma membrane rafts.
Identifier: GO:0044857
Parent terms: is a membrane raft organization; part of plasma membrane organization
Child terms with annotated genes: plasma membrane raft assembly (7)
Aspect: biological process
Evidence codes: IEA electronic annotation

Genes annotated directly (2):
- CLN3 (CLN3 lysosomal/endosomal transmembrane protein, battenin): involved in, IEA
- FA2H (fatty acid 2-hydroxylase): involved in, IEA

Further genes annotated to more specific terms (7):
CAV1 CAV2 CAV3 EMP2 FLOT1 IQGAP1 PACSIN2
